cellular protein metabolic process (GO:0044267)
Caenorhabditis elegans, WormEnrichr library GO Biological Process AutoRIF

Set type: genes linked to the term through PubMed papers that mention both

Genes (66):
acc-1, acc-2, age-1, alkb-8, ash-2, brc-1, brd-1, cat-4, cep-1, clk-1, cosa-1, ctl-2, ctl-3, cyp-35A2, daf-16, ddo-3, dex-1, dlk-1, dyn-1, eat-2, egl-43, glo-3, glr-1, glr-5, gspd-1,
hlh-30, hrde-1, hus-1, idh-1, ifa-1, ifa-3, ifa-4, ifb-1, ifb-2, ifc-1, ifc-2, ifd-1, ifd-2, ifp-1, lag-2, lev-8, lig-4, lin-3, mec-4, mig-5, mod-5, mua-6, nas-37, nhr-1, nhr-25,
nhr-67, nlp-3, oxi-1, prkl-1, rad-51, ser-1, skn-1, sod-1, ssu-1, sup-26, syp-3, tph-1, unc-29, unc-3, unc-63, vang-1
